Set: ranbp9
Organism: Homo sapiens
Source: Harmonizome dataset GeneRIF Biological Term Annotations
Set type: biological term
Association: gene-biological term associations from literature-supported statements describing functions of genes
Measurement: association by literature curation
RAN binding protein 9. This gene encodes a protein that binds RAN, a small GTP binding protein belonging to the RAS superfamily that is essential for the translocation of RNA and proteins through the nuclear pore complex. The protein encoded by this gene has also been shown to interact with several other proteins, including met proto-oncogene, homeodomain interacting protein kinase 2, androgen receptor, and cyclin-dependent kinase 11. [provided by RefSeq, Jul 2008] (NCBI Entrez Gene Database, 10048)

Genes (10):
RANBP9 RANBP10 PRKCD LRP1 PRKCG BACE1 CFL1 COPS5 APP DRD1
